early-onset parkinsonism-intellectual disability syndrome
Homo sapiens, GenCC gene-disease validity submissions

Identifier: MONDO:0010709

Genes (1):
- RAB39B (RAB39B, member RAS oncogene family): moderate (x-linked, Ambry Genetics); definitive (x-linked, ClinGen) PMID:20159109 PMID:21076407; strong (x-linked, Genomics England PanelApp); strong (x-linked, Labcorp Genetics (formerly Invitae)) PMID:20159109 PMID:25434005; 2 more
